16407496-Table1
Homo sapiens, Enrichr library GeneSigDB

Study: PMID:16407496
Set type: gene signatures transcribed from tables of published papers
Resource: https://pubmed.ncbi.nlm.nih.gov/22110038/

Genes (20):
ABCA8, AKR1C3, APOD, ARID4B, CHST1, COL9A3, CRABP2, CXCL3, DDC, FZD7, GRB10, MT1P3, MT1XP1, NID1, SDC2, ST6GAL1, TNC, TP53BP2, WHAMMP3, ZNF185
